Organism: Rattus norvegicus
Source: Gene Ontology annotations
Aspect: molecular function
Evidence codes: IBA biological aspect of ancestor; IEA electronic annotation; IMP mutant phenotype; ISO sequence orthology

Genes annotated directly (2):
- Gcsh (glycine cleavage system protein H): enables, IMP PMID:6402507
- Amt: enables, IEA; IBA; ISO

GO term: aminomethyltransferase activity
Catalysis of the reaction: N(6)-[(R)-S(8)-aminomethyldihydrolipoyl]-L-lysyl-[protein] + (6S)-5,6,7,8-tetrahydrofolate = N(6)-[(R)-dihydrolipoyl]-L-lysyl-[protein] + (6R)-5,10-methylene-5,6,7,8-tetrahydrofolate + NH4+.
Identifier: GO:0004047
Parent terms: is a hydroxymethyl-, formyl- and related transferase activity
